# Noc1p-Noc2p complex

Organism: Danio rerio
Source: Gene Ontology annotations
Aspect: cellular component
Evidence codes: IBA biological aspect of ancestor

A heterodimer associated with 90S and 66S preribosomes. Predominantly, but not exclusively, nucleolar; involved in ribosomal large subunit biogenesis.

Genes annotated directly (1):
- noc2l (NOC2-like nucleolar associated transcriptional repressor): part of, IBA

Identifier: GO:0030690
Parent terms: is a Noc complex; part of 90S preribosome; part of preribosome, large subunit precursor
